Git2
Mus musculus, miEAA, miRTarBase mature

microRNAs (15):
mmu-miR-1195, mmu-miR-1199-5p, mmu-miR-149-5p, mmu-miR-15a-5p, mmu-miR-298-5p, mmu-miR-3089-5p, mmu-miR-362-5p, mmu-miR-363-5p, mmu-miR-5135, mmu-miR-665-3p, mmu-miR-703, mmu-miR-706, mmu-miR-709, mmu-miR-804, mmu-miR-876-5p
